Disease: developmental and epileptic encephalopathy 116
Species: Homo sapiens
Database: Alliance of Genome Resources disease annotations
Description: A developmental and epileptic encephalopathy characterized by severe developmental delay, seizures, and white matter abnormalities but normal plasma and cerebrospinal fluid biochemistry that has material basis in heterozygous mutation in the GLUL gene on chromosome 1q25.3.
Identifier: DOID:0070545
Synonyms: DEE116; GLUTAMINE SYNTHETASE STABILIZATION DISORDER
Parent terms: is a autosomal dominant disease; is a developmental and epileptic encephalopathy; is a amino acid metabolic disorder
Evidence codes: IAGP association of genotype and phenotype

Associated genes (1):
- GLUL (glutamate-ammonia ligase): implicated, IAGP
